# Programmed Cell Death

Organism: Homo sapiens
Source: Harmonizome dataset Reactome Pathways 2014
Set type: pathway

A process which begins when a cell receives an internal or external signal and activates a series of biochemical events (signaling pathway). The process ends with the death of the cell. (Gene Ontology, GO_0012501)

Genes (158):
ACIN1, ADAM17, ADD1, AKT1, AKT2, AKT3, APAF1, APC, APPL1, ARHGAP10, BAD, BAK1, BAX, BBC3, BCAP31, BCL2, BCL2L1, BCL2L11, BID, BIRC2, BMF, BMX, CASP10, CASP3, CASP6,
CASP7, CASP8, CASP9, CDH1, CFLAR, CLSPN, CTNNB1, CYCS, DAPK1, DAPK2, DAPK3, DBNL, DCC, DFFA, DFFB, DIABLO, DNM1L, DSG1, DSG2, DSG3, DSP, DYNLL1, DYNLL2, E2F1, FADD,
FAS, FASLG, FNTA, GAS2, GSN, GZMB, H1-0, H1-1, H1-2, H1-3, H1-4, H1-5, HMGB1, HMGB2, KPNA1, KPNB1, LMNA, LMNB1, MAGED1, MAPK8, MAPT, NMT1, OCLN, PAK2, PKP1,
PLEC, PMAIP1, PPP3CC, PPP3R1, PRKCD, PRKCQ, PSMA1, PSMA2, PSMA3, PSMA4, PSMA5, PSMA6, PSMA7, PSMA8, PSMB1, PSMB10, PSMB11, PSMB2, PSMB3, PSMB4, PSMB5, PSMB6, PSMB7, PSMB8, PSMB9,
PSMC1, PSMC2, PSMC3, PSMC4, PSMC5, PSMC6, PSMD1, PSMD10, PSMD11, PSMD12, PSMD13, PSMD14, PSMD2, PSMD3, PSMD4, PSMD5, PSMD6, PSMD7, PSMD8, PSMD9, PSME1, PSME2, PSME3, PSME4, PSMF1,
PTK2, RIPK1, ROCK1, RPS27A, SATB1, SFN, SPTAN1, STK24, STK26, TFDP1, TJP1, TJP2, TNF, TNFRSF10A, TNFRSF10B, TNFRSF1A, TNFSF10, TP53, TRADD, TRAF2, UBA52, UBB, UBC, UNC5A, UNC5B,
VIM, XIAP, YWHAB, YWHAE, YWHAG, YWHAH, YWHAQ, YWHAZ

Link: http://www.reactome.org/PathwayBrowser/#/R-HSA-5357801
